Organism: Mus musculus
Source: miEAA, GO Annotations indirect mature

microRNAs (2):
mmu-miR-452-5p, mmu-miR-741-3p

microRNA set: mitochondrial DNA replication (GO:0006264)
